Organism: Caenorhabditis elegans
Source: Alliance of Genome Resources disease annotations
Evidence codes: IEA electronic annotation

Associated genes (2):
- plp-1 (Transcriptional activator plp-1): implicated via orthology, IEA based on PURA (Hsa)
- plp-2 (DUF3467 domain-containing protein): implicated via orthology, IEA based on PURA (Hsa)

Disease: autosomal dominant intellectual developmental disorder 31
An autosomal dominant intellectual developmental disorder that has material basis in an autosomal dominant mutation of the PURA gene on chromosome 5q31.3.
Identifier: DOID:0070061
Synonyms: autosomal dominant mental retardation 31; autosomal dominant non-syndromic intellectual disability 31; GLOBAL DEVELOPMENTAL DELAY-VISUAL ANOMALIES-PROGRESSIVE CEREBELLAR ATROPHY-TRUNCAL HYPOTONIA SYNDROME; MRD31; NEDRIHF; neurodevelopmental disorder with neonatal respiratory insufficiency, hypotonia, and feeding difficulties
Parent terms: is a autosomal dominant intellectual developmental disorder
